GO term: mitochondrial translational termination
Species: Homo sapiens
Database: Gene Ontology annotations
Description: The process resulting in the release of a polypeptide chain from the ribosome in a mitochondrion, usually in response to a termination codon (note that mitochondria use variants of the universal genetic code that differ between different taxa).
Identifier: GO:0070126
Synonyms: mitochondrial translation termination
Parent terms: is a translational termination; part of mitochondrial translation
Aspect: biological process
Evidence codes: IBA biological aspect of ancestor; IDA direct assay; IEA electronic annotation; TAS traceable author statement

Genes annotated directly (6):
- GFM2 (GTP dependent ribosome recycling factor mitochondrial GFM2): involved in, TAS
- MRPL58 (mitochondrial ribosomal protein L58): involved in, IDA PMID:20186120; TAS; IBA
- MRRF (mitochondrial ribosome recycling factor): involved in, IDA PMID:33878294; IBA
- MTRF1 (mitochondrial translation release factor 1): involved in, IDA PMID:37141370; TAS PMID:9838146; IBA; IEA
- MTRF1L (mitochondrial translation release factor 1 like): involved in, IDA PMID:17803939; IDA PMID:20075246; IDA PMID:33878294; IBA; 1 more
- MTRFR (mitochondrial translation release factor in rescue): involved in, TAS
